Organism: Homo sapiens
Source: Harmonizome dataset PFOCR Pathway Figure Associations 2024
Set type: pathway
Association: protein-pathway associations extracted from figures in published literature
Measurement: association by literature curation

Genes (10):
ALK, BRAF, CDK4, CDK6, EGFR, EML4, KRAS, MTOR, RET, ROS1

Gene list: PMC11107893__F1
Molecular targets and therapeutic interventions in non-small cell lung cancer treatment (Pathway Figure Optical Character Recognition, )
Study: PMC11107893
Link: https://pfocr.wikipathways.org/figures/PMC11107893__F1.html
